Organism: Homo sapiens
Source: miEAA, miRWalk GO mature

microRNAs (2):
hsa-miR-124-3p, hsa-miR-132-3p

microRNA set: GO0051013 microtubule severing
